Disease: Pituitary cachexia
Species: Homo sapiens
Database: DisGeNET, all sources
UMLS: C0221405
Class: Disease or Syndrome

Score 0.1 to 0.3 (8):
CSHL1 NR5A1 GHRH GNRH1 GNRHR KISS1 TACR3 KISS1R
